PMC4322992-oncotarget-05-12111-s002.xlsx-D Doxo down-Doxo
Homo sapiens, Enrichr library Rummagene signatures

Study: PMC4322992
Set type: gene sets mined from supplementary tables of open-access papers
Resource: https://rummagene.com/

Labelled down (116):
- ACKR3 (atypical chemokine receptor 3)
- AFAP1L2 (actin filament associated protein 1 like 2)
- AGAP2 (ArfGAP with GTPase domain, ankyrin repeat and PH domain 2)
- ANKRD22 (ankyrin repeat domain 22)
- ANKRD34A (ankyrin repeat domain 34A)
- BCAN (brevican)
- BCL3 (BCL3 transcription coactivator)
- BUB1B (BUB1 mitotic checkpoint serine/threonine kinase B)
- CCDC87 (coiled-coil domain containing 87)
- CCNA2 (cyclin A2)
- CDCA7 (cell division cycle associated 7)
- CENPA (centromere protein A)
- CKAP2L (cytoskeleton associated protein 2L)
- CYP26B1 (cytochrome P450 family 26 subfamily B member 1)
- DCLRE1A (DNA cross-link repair 1A)
- DFFB (DNA fragmentation factor subunit beta)
- DIRAS1 (DIRAS family GTPase 1)
- DKK1 (dickkopf Wnt signaling pathway inhibitor 1)
- DNAAF4 (dynein axonemal assembly factor 4)
- DNAJC14 (DnaJ heat shock protein family (Hsp40) member C14)
- DOK7 (docking protein 7)
- DYNC2I1 (dynein 2 intermediate chain 1)
- DYRK3 (dual specificity tyrosine phosphorylation regulated kinase 3)
- E2F8 (E2F transcription factor 8)
- EFCAB7 (EF-hand calcium binding domain 7)
- EID2B (EP300 interacting inhibitor of differentiation 2B)
- FAAP24 (FA core complex associated protein 24)
- FILIP1L (filamin A interacting protein 1 like)
- G2E3 (G2/M-phase specific E3 ubiquitin protein ligase)
- GBP1 (guanylate binding protein 1)
- GBP2 (guanylate binding protein 2)
- GBP3 (guanylate binding protein 3)
- GNB1L (G protein subunit beta 1 like)
- GPX8 (glutathione peroxidase 8 (putative))
- GSC (goosecoid homeobox)
- GTF2IRD1 (GTF2I repeat domain containing 1)
- HCAR1 (hydroxycarboxylic acid receptor 1)
- HOXA7 (homeobox A7)
- HOXB6 (homeobox B6)
- IFNLR1 (interferon lambda receptor 1)
- IL20 (interleukin 20)
- KBTBD3 (kelch repeat and BTB domain containing 3)
- KBTBD7 (kelch repeat and BTB domain containing 7)
- KIF13A (kinesin family member 13A)
- KIF14 (kinesin family member 14)
- KIF18A (kinesin family member 18A)
- KNDC1 (kinase non-catalytic C-lobe domain containing 1)
- LDLRAD4 (low density lipoprotein receptor class A domain containing 4)
- LPAR5 (lysophosphatidic acid receptor 5)
- MAB21L4 (mab-21 like 4)
- MALL (mal, T cell differentiation protein like)
- MBD5 (methyl-CpG binding domain protein 5)
- MFSD6L (major facilitator superfamily domain containing 6 like)
- MOB3A (MOB kinase activator 3A)
- N4BP3 (NEDD4 binding protein 3)
- NAP1L2 (nucleosome assembly protein 1 like 2)
- NCF2 (neutrophil cytosolic factor 2)
- NDC80 (NDC80 kinetochore complex component)
- NECTIN4 (nectin cell adhesion molecule 4)
- NEIL3 (nei like DNA glycosylase 3)
- NFE2 (nuclear factor, erythroid 2)
- NRF1 (nuclear respiratory factor 1)
- ODAD4 (outer dynein arm docking complex subunit 4)
- PALM3 (paralemmin 3)
- PARP2 (poly(ADP-ribose) polymerase 2)
- PDE4A (phosphodiesterase 4A)
- PLEKHS1 (pleckstrin homology domain containing S1)
- PLK1 (polo like kinase 1)
- PPP1R3C (protein phosphatase 1 regulatory subunit 3C)
- PSCA (prostate stem cell antigen)
- PTPN21 (protein tyrosine phosphatase non-receptor type 21)
- PWWP3B (PWWP domain containing 3B)
- RAB27B (RAB27B, member RAS oncogene family)
- RANBP6 (RAN binding protein 6)
- RARA (retinoic acid receptor alpha)
- RFXAP (regulatory factor X associated protein)
- RGS17 (regulator of G protein signaling 17)
- RNF144B (ring finger protein 144B)
- RNF43 (ring finger protein 43)
- RPGRIP1L (RPGRIP1 like)
- RUNX2 (RUNX family transcription factor 2)
- S1PR5 (sphingosine-1-phosphate receptor 5)
- SALL2 (spalt like transcription factor 2)
- SHANK2 (SH3 and multiple ankyrin repeat domains 2)
- SKA1 (spindle and kinetochore associated complex subunit 1)
- SLC24A1 (solute carrier family 24 member 1)
- SLC25A12 (solute carrier family 25 member 12)
- SLC52A3 (solute carrier family 52 member 3)
- SLCO4C1 (solute carrier organic anion transporter family member 4C1)
- SLITRK6 (SLIT and NTRK like family member 6)
- SLX4 (SLX4 structure-specific endonuclease subunit)
- SOCS2 (suppressor of cytokine signaling 2)
- SPC25 (SPC25 component of NDC80 kinetochore complex)
- SRSF3 (serine and arginine rich splicing factor 3)
- STAMBPL1 (STAM binding protein like 1)
- TARS2 (threonyl-tRNA synthetase 2, mitochondrial)
- TBC1D30 (TBC1 domain family member 30)
- TCHP (trichoplein keratin filament binding)
- TGFB2 (transforming growth factor beta 2)
- TICAM1 (TIR domain containing adaptor molecule 1)
- TIPIN (TIMELESS interacting protein)
- TMEM177 (transmembrane protein 177)
- TNFRSF11B (TNF receptor superfamily member 11b)
- TNFRSF12A (TNF receptor superfamily member 12A)
- TP63 (tumor protein p63)
- TSEN2 (tRNA splicing endonuclease subunit 2)
- TTK (TTK protein kinase)
- TXLNB (taxilin beta)
- WDR76 (WD repeat domain 76)
- ZFP36L2 (ZFP36 like 2 zinc finger CCCH-type)
- ZNF112 (zinc finger protein 112)
- ZNF184 (zinc finger protein 184)
- ZNF45 (zinc finger protein 45)
- ZNF839 (zinc finger protein 839)
- ZNF879 (zinc finger protein 879)
- ZSCAN20 (zinc finger and SCAN domain containing 20)
